Organism: Homo sapiens
Source: miEAA, miRPathDB GO Biological process mature

microRNAs (10):
- hsa-miR-301b-3p
- hsa-miR-3666
- hsa-miR-4295
- hsa-miR-148a-3p
- hsa-miR-454-3p
- hsa-miR-152-3p
- hsa-miR-130a-3p
- hsa-miR-130b-3p
- hsa-miR-301a-3p
- hsa-miR-15b-5p

microRNA set: virion assembly
